Relations of Homo sapiens CCNG1 in MSigDB transcription factor motif sets, through Pathway Commons

CCNG1 has its expression controlled by ATP12A; GTF3A; HSF1; MAZ; PAX4; PBX1; VSX1.